# postsynaptic specialization

Organism: Mus musculus
Source: Gene Ontology annotations
Aspect: cellular component
Further genes annotated only to more specific terms: 537
Evidence codes: IBA biological aspect of ancestor; IDA direct assay; IEA electronic annotation; IEP expression pattern; IMP mutant phenotype; ISO sequence orthology

A network of proteins within and adjacent to the postsynaptic membrane. Its major components include neurotransmitter receptors and the proteins that spatially and functionally organize them such as anchoring and scaffolding molecules, signaling enzymes and cytoskeletal components.

Genes annotated directly (11):
- Arhgef9 (CDC42 guanine nucleotide exchange factor 9): is active in, IBA; ISO
- Dlgap1 (DLG associated protein 1): is active in, IBA
- Dlgap2 (DLG associated protein 2): is active in, IBA
- Dlgap3 (DLG associated protein 3): is active in, IDA (part of neuromuscular junction) PMID:15024750; IDA (part of glutamatergic synapse; part of brain) PMID:15024750; IDA (part of glutamatergic synapse; part of spinal cord) PMID:15024750; IDA (part of cholinergic synapse; part of peripheral nervous system) PMID:15024750; 5 more
- Dlgap4 (DLG associated protein 4): is active in, IDA (part of neuromuscular junction) PMID:15024750; IDA (part of glutamatergic synapse; part of brain) PMID:15024750; IDA (part of glutamatergic synapse; part of spinal cord) PMID:15024750; IDA (part of cholinergic synapse; part of peripheral nervous system) PMID:15024750; 5 more
- Dmd (dystrophin, muscular dystrophy): is active in, IDA (part of superior cervical ganglion) PMID:9284362 | located in, IEA
- Glrb (glycine receptor, beta subunit): is active in, ISO; IEA
- Gphn (gephyrin): is active in, IBA
- Insyn1 (inhibitory synaptic factor 1): is active in, IDA (part of GABA-ergic synapse; part of hippocampal formation) PMID:27609886; IMP (part of GABA-ergic synapse; part of hippocampal formation) PMID:27609886
- Insyn2a (inhibitory synaptic factor 2A): is active in, IDA (part of GABA-ergic synapse; part of hippocampal formation) PMID:27609886; IMP (part of GABA-ergic synapse; part of hippocampal formation) PMID:27609886
- Lhfpl4 (lipoma HMGIC fusion partner-like protein 4): is active in, IDA (part of GABA-ergic synapse; part of hippocampal formation) PMID:28279354; IEP (part of GABA-ergic synapse; part of hippocampal formation) PMID:28279354

Genes annotated directly: is active in, ISO (5):
- Erbin (Erbb2 interacting protein)
- Pick1 (protein interacting with C kinase 1)
- Ppfia2 (protein tyrosine phosphatase, receptor type, f polypeptide (PTPRF), interacting protein (liprin), alpha 2)
- Rnf34 (ring finger protein 34)
- Ywhaz (tyrosine 3-monooxygenase/tryptophan 5-monooxygenase activation protein, zeta polypeptide)

Identifier: GO:0099572
Parent terms: is a organelle; part of postsynapse
Child terms with annotated genes: postsynaptic density (498); postsynaptic specialization, intracellular component (67); postsynaptic specialization of symmetric synapse (4); postsynaptic specialization membrane (212)
